Organism: Homo sapiens
Source: Orphanet rare diseases and associated genes

Associated genes (1):
- NLRC4 (NLR family CARD domain containing 4): disease-causing germline mutation(s), PMID:25385754 PMID:31953710 PMID:28957823

Disease: NLRC4-related familial cold autoinflammatory syndrome
A rare hereditary periodic fever syndrome characterized by infantile or childhood onset of episodes of fever and cold-induced urticaria-like rash and arthralgias. Ocular features such as conjunctivitis and uveitis may also be present. Presentation is typically mild, and symptoms resolve without treatment in most cases.
Identifier: ORPHA:576349
Parent terms: is a Genetic autoinflammatory syndrome with skin involvement; is a Hereditary periodic fever syndrome; is a Autoinflammatory syndrome with skin involvement
